nuclear glucocorticoid receptor binding
Sus scrofa, Gene Ontology annotations

Binding to a nuclear glucocorticoid receptor.

Identifier: GO:0035259
Parent terms: is a nuclear receptor binding
Aspect: molecular function
Evidence codes: IBA biological aspect of ancestor; IEA electronic annotation

Genes annotated directly (6):
- RARG (retinoic acid receptor gamma): enables, IBA
- RARB (retinoic acid receptor beta): enables, IBA
- NR4A1 (nuclear receptor subfamily 4, group A, member 1): enables, IBA
- YWHAH (tyrosine 3-monooxygenase/tryptophan 5-monooxygenase activation protein eta): enables, IEA
- NR4A2 (nuclear receptor subfamily 4 group A member 2): enables, IBA; IEA
- NRIP1 (nuclear receptor interacting protein 1): enables, IBA; IEA
